# fibroblast growth factor receptor signaling pathway involved in mammary gland specification (GO:0060595)

Organism: Homo sapiens
Source: miEAA, GO Annotations indirect mature

microRNAs (30):
hsa-miR-1-3p, hsa-miR-125b-5p, hsa-miR-1283, hsa-miR-1305, hsa-miR-186-3p, hsa-miR-186-5p, hsa-miR-1915-5p, hsa-miR-19b-1-5p, hsa-miR-2115-5p, hsa-miR-216b-5p, hsa-miR-335-3p, hsa-miR-335-5p, hsa-miR-3671, hsa-miR-3977, hsa-miR-4421, hsa-miR-4705, hsa-miR-4762-5p, hsa-miR-502-5p, hsa-miR-511-5p, hsa-miR-516a-3p, hsa-miR-516b-3p, hsa-miR-5699-3p, hsa-miR-607, hsa-miR-6748-3p, hsa-miR-6826-5p,
hsa-miR-6830-3p, hsa-miR-6841-3p, hsa-miR-7152-5p, hsa-miR-7162-5p, hsa-miR-7705
